positive regulation of telomerase RNA localization to Cajal body
Canis lupus familiaris, Gene Ontology annotations

Any process that activates or increases the frequency, rate or extent of telomerase RNA localization to Cajal body.

Identifier: GO:1904874
Synonyms: up regulation of telomerase RNA localization to Cajal body; up-regulation of telomerase RNA localization to Cajal body; upregulation of telomerase RNA localization to Cajal body
Parent terms: is a positive regulation of biological process; is a regulation of telomerase RNA localization to Cajal body
Regulates: positively regulates telomerase RNA localization to Cajal body
Aspect: biological process
Evidence codes: IEA electronic annotation

Genes annotated directly: involved in, IEA (4):
CCT4, DKC1, NOP10, TCP1
